# MP:0001092 abnormal trigeminal ganglion morphology

Organism: Mus musculus
Source: Enrichr library MGI Mammalian Phenotype 2017
Set type: genes associated with a phenotype

Genes (26):
Aldh1a2, Chd7, Chrd, Crkl, Cyp26a1, Egr2, Erbb2, Erbb3, Erbb4, Foxc1, Gbx2, Hoxa1, Kifap3, Man2b1, Ngfr, Notch1, Npc1, Nrg1, Pou4f1, Rdh10, Scube1, Six1, Sostdc1, Trp73, Vac14,
Zic5
